microRNA set: CAMSAP1
Species: Homo sapiens
Database: miEAA, miRTarBase mature

microRNAs (36):
- hsa-miR-103a-3p
- hsa-miR-1199-5p
- hsa-miR-1323
- hsa-miR-1468-3p
- hsa-miR-15a-5p
- hsa-miR-15b-5p
- hsa-miR-16-5p
- hsa-miR-195-5p
- hsa-miR-19a-3p
- hsa-miR-19b-3p
- hsa-miR-30a-3p
- hsa-miR-30d-3p
- hsa-miR-30e-3p
- hsa-miR-3129-3p
- hsa-miR-335-3p
- hsa-miR-33a-3p
- hsa-miR-3942-3p
- hsa-miR-409-3p
- hsa-miR-424-5p
- hsa-miR-4303
- hsa-miR-4468
- hsa-miR-455-5p
- hsa-miR-4762-3p
- hsa-miR-497-5p
- hsa-miR-548aj-5p
- hsa-miR-548aw
- hsa-miR-548f-5p
- hsa-miR-548g-5p
- hsa-miR-548o-3p
- hsa-miR-548x-5p
- hsa-miR-5583-5p
- hsa-miR-6507-5p
- hsa-miR-6751-3p
- hsa-miR-6838-5p
- hsa-miR-877-5p
- hsa-miR-92b-3p
